hyp5
Brugia malayi, WormBase anatomy annotations

Cylindrical hypodermal syncytium in head

Identifier: WBbt:0004685
Parent terms: is a hypodermal cell; is a syncytium; part of anterior hypodermis

Genes expressed here (1):
- Bma-dpy-18.2 (Uncharacterized protein): WBPaper00005678
